Organism: Homo sapiens
Source: miEAA, miRWalk GO mature

microRNAs (26):
hsa-miR-1-3p hsa-miR-122-5p hsa-miR-124-3p hsa-miR-125b-5p hsa-miR-132-3p hsa-miR-133a-3p hsa-miR-142-3p hsa-miR-145-5p hsa-miR-155-5p hsa-miR-183-5p hsa-miR-186-5p hsa-miR-192-5p hsa-miR-195-5p hsa-miR-196a-5p hsa-miR-199a-3p hsa-miR-215-5p hsa-miR-26b-5p hsa-miR-30a-3p hsa-miR-30a-5p hsa-miR-335-5p hsa-miR-339-5p hsa-miR-375-3p hsa-miR-484 hsa-miR-498-5p hsa-miR-7-5p
hsa-miR-92a-3p

microRNA set: GO0045095 keratin filament
